microRNA set: leukotriene biosynthetic process (GO:0019370)
Species: Rattus norvegicus
Database: miEAA, GO Annotations indirect mature

microRNAs (1):
rno-miR-542-3p
